LINC01122
Homo sapiens, Enrichr library lncHUB lncRNA Co-Expression

Set type: genes whose expression correlates most with the named gene across public RNA-seq samples
Resource: https://amp.pharm.mssm.edu/lnchub/

Genes (100):
- AGGF1 (angiogenic factor with G-patch and FHA domains 1)
- AP3B1 (adaptor related protein complex 3 subunit beta 1)
- ARHGAP19-SLIT1 (ARHGAP19-SLIT1 readthrough (NMD candidate))
- BRD8 (bromodomain containing 8)
- CANX (calnexin)
- CDC23 (cell division cycle 23)
- CEP120 (centrosomal protein 120)
- CERT1 (ceramide transporter 1)
- CHD4 (chromodomain helicase DNA binding protein 4)
- CSNK1A1L (casein kinase 1 alpha 1 like)
- CSTF2T (cleavage stimulation factor subunit 2 tau variant)
- CTCF (CCCTC-binding factor)
- CTR9 (CTR9 component of Paf1/RNA polymerase II complex)
- CWC27 (CWC27 spliceosome associated cyclophilin)
- DCTN4 (dynactin subunit 4)
- DDB1 (damage specific DNA binding protein 1)
- DELE1 (DAP3 binding cell death enhancer 1)
- DHX29 (DExH-box helicase 29)
- DNAJC24 (DnaJ heat shock protein family (Hsp40) member C24)
- EIF4B (eukaryotic translation initiation factor 4B)
- EIF4ENIF1 (eukaryotic translation initiation factor 4E nuclear import factor 1)
- EPC2 (enhancer of polycomb 2)
- ERCC4 (ERCC excision repair 4, endonuclease catalytic subunit)
- ETF1 (eukaryotic translation termination factor 1)
- FAM114A2 (family with sequence similarity 114 member A2)
- FAM13B (family with sequence similarity 13 member B)
- FBXO38 (F-box protein 38)
- FBXW11 (F-box and WD repeat domain containing 11)
- GEMIN5 (gem nuclear organelle associated protein 5)
- GFM2 (GTP dependent ribosome recycling factor mitochondrial GFM2)
- GIGYF2 (GRB10 interacting GYF protein 2)
- GIN1 (gypsy retrotransposon integrase 1)
- GMCL2 (germ cell-less 2, spermatogenesis associated)
- GPATCH11 (G-patch domain containing 11)
- GPBP1 (GC-rich promoter binding protein 1)
- HARBI1 (harbinger transposase derived 1)
- HARS2 (histidyl-tRNA synthetase 2, mitochondrial)
- HNRNPCL1 (heterogeneous nuclear ribonucleoprotein C like 1)
- HNRNPK (heterogeneous nuclear ribonucleoprotein K)
- HSPA4 (heat shock protein family A (Hsp70) member 4)
- HSPA9 (heat shock protein family A (Hsp70) member 9)
- IK (IK cytokine)
- IPO11 (importin 11)
- KBTBD4 (kelch repeat and BTB domain containing 4)
- KDM3B (lysine demethylase 3B)
- KIAA0586 (KIAA0586)
- KIF2A (kinesin family member 2A)
- LARP1 (La ribonucleoprotein 1, translational regulator)
- LARS1 (leucyl-tRNA synthetase 1)
- LYRM7 (LYR motif containing 7)
- MARF1 (meiosis regulator and mRNA stability factor 1)
- MATR3 (matrin 3)
- MBLAC2 (metallo-beta-lactamase domain containing 2)
- METTL14 (methyltransferase 14, N6-adenosine-methyltransferase non-catalytic subunit)
- MFAP1 (microfibril associated protein 1)
- MFAP3 (microfibril associated protein 3)
- MRPS27 (mitochondrial ribosomal protein S27)
- MSH3 (mutS homolog 3)
- PAIP2 (poly(A) binding protein interacting protein 2)
- PHAX (phosphorylated adaptor for RNA export)
- PIK3C3 (phosphatidylinositol 3-kinase catalytic subunit type 3)
- PJA2 (praja ring finger ubiquitin ligase 2)
- PKD2L2 (polycystin 2 like 2, transient receptor potential cation channel)
- POLK (DNA polymerase kappa)
- PPP2CA (protein phosphatase 2 catalytic subunit alpha)
- PRPS1L1 (phosphoribosyl pyrophosphate synthetase 1 like 1)
- PTCD2 (pentatricopeptide repeat domain 2)
- RAD17 (RAD17 checkpoint clamp loader component)
- RAD50 (RAD50 double strand break repair protein)
- RBM27 (RNA binding motif protein 27)
- RFC1 (replication factor C subunit 1)
- RIOK2 (RIO kinase 2)
- RNF14 (ring finger protein 14)
- RNF20 (ring finger protein 20)
- RPEL1 (ribulose-5-phosphate-3-epimerase like 1)
- SAP30L (SAP30 like)
- SCAPER (S-phase cyclin A associated protein in the ER)
- SERINC1 (serine incorporator 1)
- SETSIP (SET like protein)
- SF3A1 (splicing factor 3a subunit 1)
- SKIC3 (SKI3 subunit of superkiller complex)
- SKP1 (S-phase kinase associated protein 1)
- SLU7 (spliceosome associated SLU7)
- SMARCC2 (SWI/SNF related BAF chromatin remodeling complex subunit C2)
- SNX2 (sorting nexin 2)
- TAF1L (TATA-box binding protein associated factor 1 like)
- TBC1D9B (TBC1 domain family member 9B)
- TOR1AIP1 (torsin 1A interacting protein 1)
- TP53BP1 (tumor protein p53 binding protein 1)
- TRAPPC11 (trafficking protein particle complex subunit 11)
- TRIM23 (tripartite motif containing 23)
- TSGA13 (testis specific 13)
- TSNAX-DISC1 (TSNAX-DISC1 readthrough (NMD candidate))
- YLPM1 (YLP motif containing 1)
- ZFYVE1 (zinc finger FYVE-type containing 1)
- ZKSCAN4 (zinc finger with KRAB and SCAN domains 4)
- ZMAT2 (zinc finger matrin-type 2)
- ZNF197 (zinc finger protein 197)
- ZNF510 (zinc finger protein 510)
- ZNF79 (zinc finger protein 79)
